Organism: Sus scrofa
Source: Gene Ontology annotations
Aspect: biological process
Evidence codes: IEA electronic annotation; ISS sequence or structural similarity

Genes annotated directly (4):
- PPP2CA (protein phosphatase 2 catalytic subunit alpha): involved in, ISS; IEA
- PPP2R1A (protein phosphatase 2 scaffold subunit Aalpha): involved in, ISS
- STAT5A (signal transducer and activator of transcription 5A): involved in, ISS
- STAT5B (signal transducer and activator of transcription 5B): involved in, ISS

Genes annotated directly: involved in, IEA (5):
- FOXN1 (forkhead box N1)
- GPR15LG (G protein-coupled receptor 15 ligand)
- RIPK3 (receptor interacting serine/threonine kinase 3)
- SIT1 (signaling threshold regulating transmembrane adaptor 1)
- ZC3H8 (zinc finger CCCH-type containing 8)

Further genes annotated to more specific terms (1):
- FAS

GO term: T cell homeostasis
The process of regulating the proliferation and elimination of T cells such that the total number of T cells within a whole or part of an organism is stable over time in the absence of an outside stimulus.
Identifier: GO:0043029
Synonyms: T lymphocyte homeostasis; T-cell homeostasis; T-lymphocyte homeostasis
Parent terms: is a lymphocyte homeostasis
Child terms with annotated genes: activation-induced cell death of T cells (1)
